Kinase: WNK3 (WNK lysine deficient protein kinase 3)
Species: Homo sapiens
Database: KEA3, ARCHS4.coexp library
Content: genes co-expressed with the kinase across public RNA-seq samples

Co-expressed genes (300):
DCUN1D4 LDHB TMSB15B VASH2 EIF4E PGAP1 MMP16 ZNF883 LRCH2 CCDC88A CRIPTO TBL1XR1 ACVR2B NOL4 XKR4 MRPL42 BCAT1 HMGCS1 SMAD2 TBC1D24 SCN3A SINHCAF ZIC2 ZNF253 DZIP3
CSRP2 JAKMIP2 FXYD6 AASS TENM4 KCNT2 QSER1 SRSF3 N4BP2 PBX1 L1TD1 PDS5B APC SLC44A5 KIDINS220 PPP1CB TMTC3 FAM171B TRIM2 SRP9 SANBR PCDHA4 SLC6A15 TUB MYEF2
MYT1L BEX1 TSPYL1 LRRC49 PHF6 SERINC5 ZNF644 HNRNPH1 TET1 CNTNAP2 MAP2 RNFT2 ZNF649 MAP1B BEND3 NR6A1 ZNF708 SNX27 SUMO1 GPRASP3 MMS22L ZNF826P MIR1915HG DPYSL2 TUBB2B
TMEM33 BEX3 ABI2 TCF4 BEX4 SRGAP2C SOX11 MLLT11 STRN3 ZNF121 SUGT1 ZNF814 SBNO1 STMN2 ANKRD46 INTU CACUL1 YWHAE HDAC2 SRSF6 FKBP3 HACD3 ZNF518B ACVR2A XPR1
CHD7 MPPED2 CRMP1 TIA1 LNPK HMGCR TERF1 NREP FAM234B CD200 EFR3B SEMA6A CSNK1A1 ZFP42 AMER2 MAGED4B RRP15 ETNK1 KLHL23 NAE1 SNRPN PGM2L1 KIF3A ZNF91 TCEAL7
MARCKS ATRX SLX4IP PAFAH1B2 AGO1 VMA21 FAM110B AEBP2 WSB1 GDAP1 RIMKLB HSDL1 ZIC3 LIN28B CYP51A1 PAK3 TMEM35A KLHL7 SRGAP2B ST8SIA2 ASXL3 NFIA GPR137C KIF21A CSRNP3
PTPRG TP53BP1 PTBP2 ZNF195 MORF4L2 TMSB15A ELOVL6 ZDHHC15 UBA6 ZNF608 CBR4 SRSF12 DAB1 TRIM59 NUDT3 SYT14 GJC1 SHISA2 IFT81 IDH1 FNBP1L SKIL CXXC4 ANKRD18CP CBX5
ENAH CA14 RUFY2 RBFOX2 NAA15 RBBP4 SHPRH LCOR DNMT3A SLC35F1 BRD3 FGF13 SEMA3A GNG2 KDM5B TMEM41B TNRC6B ERC2 ZNF738 SUMO2 RANBP17 MAGI1 HSBP1 GTF2E1 ARID2
NLGN4X ADNP SKP1 FZD3 ZNF770 ZNF626 MSANTD3-TMEFF1 SET LCLAT1 ELAVL4 GRIA4 GABRB3 ZNF677 UGGT2 RUNX1T1 DCX CXADR MTPAP SKA2 ZNF286A DPYSL5 INA ORC3 MARK1 SSBP2
TLK1 CALM2 ORC4 DAAM1 USP44 CEP170 LRRTM4 GRIA1 BAG4 TULP4 EFNA5 RCN2 RO60 STMN1 REEP1 ZNF462 ZNF260 SMC3 CDH2 MAGI2 HELLS SKIDA1 MAPK1IP1L NFIB PCDHA10
ST8SIA1 ZNF286B CLASP2 MORF4L1 NOVA1 ADGRL3 SALL4 ADD2 ANP32E ZNF532 PAPOLA CRIPTO3 LSM12 MAPK10 LIX1 DRAXIN BNIP3P17 MARCHF6 ZNF714 KBTBD6 NBEA NHSL1 TTC3 MSH2 SOX4
UBE2V2 FAM117B PFN2 ZNF43 GSTA4 SLC39A10 CCDC90B HUNK ZC2HC1A TUBA1A NANOG ARRDC3 RUFY3 PPP1R9A NLGN1 ZFHX4 ZNF284 NUDT10 BTF3L4 BEX2 DCP2 ATAT1 FIGN PCDHB2 SALL2
